GO term: osteoblast proliferation
Species: Bos taurus
Database: Gene Ontology annotations
Description: The multiplication or reproduction of osteoblasts, resulting in the expansion of an osteoblast cell population. An osteoblast is a bone-forming cell which secretes an extracellular matrix. Hydroxyapatite crystals are then deposited into the matrix to form bone.
Identifier: GO:0033687
Parent terms: is a cell population proliferation
Aspect: biological process
Evidence codes: IEA electronic annotation; ISS sequence or structural similarity

Genes annotated directly (3):
- MUS81 (MUS81 structure-specific endonuclease subunit): involved in, IEA
- FIGNL1 (fidgetin like 1): involved in, IEA
- OSR2 (odd-skipped related transciption factor 2): involved in, ISS
